thymidine phosphorylase activity
Pseudomonas aeruginosa PAO1, Gene Ontology annotations

Catalysis of the reaction: thymidine + phosphate = thymine + 2-deoxy-D-ribose 1-phosphate.

Identifier: GO:0009032
Parent terms: is a pyrimidine-nucleoside phosphorylase activity
Aspect: molecular function
Evidence codes: IBA biological aspect of ancestor; IEA electronic annotation

Genes annotated directly (2):
- PA1574 (hypothetical protein): enables, IEA
- PA2609 (hypothetical protein): enables, IBA
